# GOBP_PROTEIN_LOCALIZATION_TO_NON_MOTILE_CILIUM

Organism: Homo sapiens
Source: MSigDB 2026.2.Hs, GO biological process

protein localization to non-motile cilium

Members (17):
- BBIP1 (BBSome interacting protein 1)
- WDR35 (WD repeat domain 35)
- TULP3 (TUB like protein 3)
- ARL13B (ARF like GTPase 13B)
- ZDHHC3 (zDHHC palmitoyltransferase 3)
- ARRB1 (arrestin beta 1)
- SPATA7 (spermatogenesis associated 7)
- KIF3A (kinesin family member 3A)
- IFT122 (intraflagellar transport 122)
- RPGR (retinitis pigmentosa GTPase regulator)
- IFT140 (intraflagellar transport 140)
- ARRB2 (arrestin beta 2)
- PCARE (photoreceptor cilium actin regulator)
- ARL6 (ARF like GTPase 6)
- ARL13A (ARF like GTPase 13A)
- GPR45 (G protein-coupled receptor 45)
- WDR19 (WD repeat domain 19)

Exact source: GO:0097499
